# ovarian germ cell cancer

Organism: Rattus norvegicus
Source: Alliance of Genome Resources disease annotations
Evidence codes: IEA electronic annotation

An ovarian cancer that originates in the germ (egg) cells of the ovary.

Associated genes (1):
- Sall4 (spalt-like transcription factor 4): marker via orthology, IEA based on SALL4 (Hsa)

Identifier: DOID:2156
Synonyms: germ cell neoplasm of ovary; germ cell tumor of ovary
Parent terms: is a ovarian cancer; is a germ cell cancer
